natural killer cell activation
Gallus gallus, Gene Ontology annotations

The change in morphology and behavior of a natural killer cell in response to a cytokine, chemokine, cellular ligand, or soluble factor.

Identifier: GO:0030101
Synonyms: NK cell activation
Parent terms: is a lymphocyte activation
Child terms with annotated genes: natural killer cell differentiation (4); natural killer cell proliferation (1); natural killer cell activation involved in immune response (12)
Aspect: biological process
Evidence codes: IBA biological aspect of ancestor; IEA electronic annotation

Genes annotated directly (2):
- CD2 (CD2 molecule): involved in, IBA
- LOC396098 (B6.1): involved in, IBA

Genes annotated directly: involved in, IEA (6):
- FYN (FYN proto-oncogene, Src family tyrosine kinase)
- IL12B (interleukin 12B)
- LOC107050724 (proto-oncogene vav-like)
- NFKBIZ (NFKB inhibitor zeta)
- RASGRP1 (RAS guanyl releasing protein 1)
- SH2D1A (SH2 domain containing 1A)

Further genes annotated to more specific terms (17):
- A0A8V0Y5K4
- A0A8V0Y5L9
- A0A8V0YIF6
- A0A8V0YIQ0
- CD244 (CD244 molecule)
- EMP2 (epithelial membrane protein 2)
- IFNA3 (interferon)
- IFNKL1 (interferon kappa-like 1)
- IFNW1 (interferon omega 1)
- LOC100858177 (interferon type A1/A2-like)
- LOC121106526 (interferon type A1/A2-like)
- LOC768614 (interferon type A3-like)
- LOC776018 (interferon type A1/A2-like)
- NFIL3 (nuclear factor, interleukin 3 regulated)
- PTPRC (protein tyrosine phosphatase, receptor type C)
- RABL3 (RAB, member of RAS oncogene family like 3)
- TOX (thymocyte selection associated high mobility group box)
